Organism: Homo sapiens
Source: Enrichr library PheWeb 2019
Set type: genes mapped to variants associated with a trait
Resource: http://pheweb.sph.umich.edu/

Genes (26):
KCNV1 EPHX2 CCDC7 ACKR3 OR5AK2 EPCAM PIRT CYP2J2 HTR7 FNBP4 EPHA3 CRACD LETM1 STAB2 MSH2 PHF21A LBP LRRC55 C16orf95 UBASH3A LMX1A NLRC5 FMR1 CLDN10 NSUN3
CSMD3

Gene list: Fluid overload
